GO term: monoubiquitinated protein deubiquitination
Species: Homo sapiens
Database: Gene Ontology annotations
Description: The removal of the ubiquitin group from a monoubiquitinated protein.
Identifier: GO:0035520
Synonyms: monoubiquitinated protein deubiquitinylation; monoubiquitinated protein deubiquitylation
Parent terms: is a protein deubiquitination
Aspect: biological process
Evidence codes: IDA direct assay; IEA electronic annotation; IMP mutant phenotype; ISS sequence or structural similarity

Genes annotated directly (9):
- ATXN3 (ataxin 3): involved in, ISS; IEA
- BAP1 (BRCA1 associated deubiquitinase 1): involved in, IDA PMID:24703950
- USP1 (ubiquitin specific peptidase 1): involved in, IMP PMID:20129063
- USP10 (ubiquitin specific peptidase 10): involved in, IDA PMID:34348161; IDA PMID:34469731
- USP15 (ubiquitin specific peptidase 15): involved in, IDA PMID:21947082; IDA PMID:24399297
- USP16 (ubiquitin specific peptidase 16): involved in, IDA (has input RPS27A) PMID:32129764
- USP47 (ubiquitin specific peptidase 47): involved in, IDA PMID:21362556
- USP7 (ubiquitin specific peptidase 7): acts upstream of or within, IDA PMID:26280536
- USP9X (ubiquitin specific peptidase 9 X-linked): involved in, IDA PMID:22371489
